Organism: Homo sapiens
Source: Enrichr library DepMap CRISPR GeneDependency CellLines 2023
Set type: genes whose CRISPR knockout reduces the fitness of a cancer cell line
Resource: https://depmap.org/

Genes (552):
AARS2, ABHD11, ABHD15, ACACA, ACOX1, ADNP, ADSS2, AHCYL1, AIFM1, AK2, ALAS1, ALDOC, ALX3, AMFR, AMY2A, ANKRD49, ARHGAP29, ARHGEF5, ARL6IP6, ARMC5, ARMCX6, ASCC3, ASF1A, ATG14, ATG9A,
ATIC, ATL3, ATM, ATP2B1, ATP5IF1, ATP5ME, ATP5MG, ATP5PF, ATP6V0A2, ATPAF2, ATXN10, BAD, BAP1, BCL9, BCS1L, BECN1, BICDL1, BIRC6, BRAT1, BRCA2, BRI3, BRK1, BTRC, C17orf58, C1QBP,
CACYBP, CAD, CAMLG, CAND1, CATSPERD, CAV2, CBX1, CCDC74B, CCP110, CCS, CCT8L2, CDC25A, CDH1, CDK6, CEP43, CERS2, CFAP410, CHD1, CHD8, CHTF8, CLK2, CLUH, CNTNAP3B, COA6, COA7,
COG2, COG4, COQ2, COQ5, COQ7, COQ9, COX10, COX11, COX15, COX18, COX4I1, COX6B1, COX6C, COX8A, CPAMD8, CREBBP, CTAGE9, CTDNEP1, CTNNA1, CTNND1, CUL2, CWF19L1, CXXC1, CYB561D1, CYB5B,
CYC1, CZIB, DARS2, DCAF15, DCAKD, DCPS, DCTN1, DDN, DDX19A, DDX28, DEFB129, DHODH, DHRS13, DHX30, DICER1, DLD, DLST, DMAC1, DNAAF5, DNAJB6, DNAJC21, DNLZ, DPH2, DPH6, DPM3,
DRAP1, DUSP10, EAF1, EARS2, ECSIT, EDC4, EEFSEC, EFR3A, EGFR, EGR2, EHMT2, EIF3K, EIF4E2, EIF5AL1, EIF5B, EMC1, EMC2, EMC4, EMC6, ENO1, ERAL1, ERLEC1, F3, FAM229A, FANCC,
FANCM, FARS2, FBLIM1, FBXO41, FGFR1OP2, FKBP1A, FNDC8, FPGS, FZR1, G6PD, GART, GATB, GATC, GCN1, GET1, GFM1, GGNBP2, GJA3, GLMN, GLRX5, GLS, GNAI3, GOLGA6B, GOLGA8M, GOT2,
GPBP1, GPI, GPR151, GRK2, GRSF1, GZMA, H2BC26, H4C1, HAPLN2, HARS2, HBS1L, HCCS, HECTD1, HECTD3, HEMK2, HEXIM1, HID1, HIKESHI, HNRNPA1, HNRNPA2B1, HNRNPF, HNRNPR, HSD17B10, HSD17B4, HSF1,
HSP90AA1, HSPA14, HUS1, IBA57, ICE2, IDH3A, IER3, IGFBP1, IL36G, ILK, IMMT, IMPDH2, INTS14, IPO5, IPPK, ISCA1, ITGB1, IWS1, JMJD6, KAT2A, KATNB1, KCNJ9, KCTD10, KDM8, KIAA1143,
KIAA2013, KIF18B, KIF22, KLF5, KLHL35, KRTAP10-8, KRTAP17-1, KRTAP9-6, LAG3, LAMTOR4, LARP4, LARS2, LCMT1, LGALS9B, LGALS9C, LIN54, LIPT1, LLPH, MAD1L1, MAP3K20, MAP4K4, MAPRE1, MATR3, MDC1, MEAF6,
MECR, MED10, MED15, MED16, MED19, MED23, MED24, METTL1, METTL17, MGA, MGAT1, MICOS10, MIPEP, MMGT1, MORC2, MPV17L2, MRPL14, MRPL15, MRPL16, MRPL17, MRPL18, MRPL19, MRPL20, MRPL23, MRPL24,
MRPL28, MRPL3, MRPL30, MRPL40, MRPL46, MRPL47, MRPL50, MRPL54, MRPL58, MRPS18B, MRPS2, MRPS25, MRPS27, MRPS28, MRPS31, MRPS35, MRPS6, MRPS7, MRPS9, MTG1, MTHFD1, MTMR6, MTO1, MTRF1L, MTRFR,
MYG1, NAA35, NAF1, NAMPT, NASP, NCOA4, NDUFA2, NDUFA5, NDUFA6, NDUFA8, NDUFA9, NDUFAF3, NDUFAF4, NDUFB11, NDUFB2, NDUFB4, NDUFB6, NDUFC1, NDUFS1, NDUFS2, NDUFS7, NEK1, NFU1, NFYA, NGRN,
NISCH, NME6, NOA1, NONO, NPHP4, NR2C2, NR2C2AP, NSD1, NSMCE1, NSUN4, NSUN5, NUP188, NUTM2A, NXT1, OR1E2, ORC3, OXSM, PAGR1, PALB2, PARD6B, PAXIP1, PCNX3, PDCD10, PDCL3, PDSS1,
PDSS2, PEAR1, PET117, PEX1, PEX12, PEX6, PFAS, PGM3, PGP, PHF12, PHIP, PICALM, PIGH, PITRM1, PLAC9, PMM2, PMVK, PNKP, POLE3, POLG, POLG2, PPCDC, PPCS, PPIH, PPP6C,
PRDM10, PRDX1, PRDX2, PRKACA, PRKACG, PRKAR2A, PRKCI, PRORP, PRRT2, PRUNE1, PSMG1, PSPC1, PSTK, PTBP1, PTCD1, PTDSS1, PTPRF, PYURF, QRSL1, RABL2A, RAC3, RALGAPA1, RANBP1, RB1CC1, RBBP7,
RBM12, RCC1L, RELA, RFK, RIF1, RMI2, RMND1, RNASEH2C, RNF168, RNF31, RPE65, RPIA, RPRD2, RPUSD3, RRAGA, RREB1, RRP36, RSRC2, RTKN2, RTN4IP1, RTRAF, SAMHD1, SAP130, SCAF1, SCAND1,
SCG5, SCO1, SCO2, SCRT1, SDHAF2, SDHB, SEPHS2, SERHL2, SETD2, SETDB1, SFTA2, SHLD2, SIGLEC11, SLC25A19, SLC25A26, SLC25A38, SLC2A1, SLC39A10, SLC3A2, SLC5A3, SLC7A5, SMARCD1, SMCHD1, SMIM7, SNRNP48,
SOWAHC, SOX9, SPIC, SPTLC2, SPTSSA, SREBF1, SRM, SSBP1, STAC2, STAG2, STARD7, STAT5A, STIP1, SUZ12, SWSAP1, TACO1, TADA1, TADA2A, TADA2B, TADA3, TAF3, TAF5L, TAF6L, TAFAZZIN, TAX1BP3,
TBL1XR1, TCERG1, TCF7L1, TEAD3, TEDC1, TEN1, TENT4B, TGIF1, THOC6, TIMMDC1, TIPARP, TIPRL, TKT, TLN1, TM7SF2, TMEM11, TMEM185B, TMEM242, TMX2, TNPO1, TOMM6, TOMM70, TPK1, TRAF2, TRIM28,
TRIT1, TRMT61A, TRUB2, TSC22D2, TSLIG3B, TUBE1, TUFM, TWNK, TXNRD1, UAP1, UBA5, UBE2A, UBE2G2, UBE2S, UBIAD1, UCHL5, UFL1, UGCG, UMPS, UQCC3, UQCR10, UQCRQ, USP24, UVRAG, UXS1,
VMA21, VOPP1, VPS39, VWA8, WAC, WAPL, WARS2, WBP4, WDR73, WDR76, XPNPEP3, XRCC2, XRCC4, YAP1, YPEL1, YPEL4, YTHDF2, ZC3H13, ZCCHC7, ZFAND5, ZFP36L2, ZFX, ZMYND8, ZNF143, ZNF217,
ZNF593, ZSWIM8

Gene list: TGBC1TKB
